cis-golgi network
Homo sapiens, Harmonizome dataset COMPARTMENTS Curated Protein Localization Evidence Scores

The network of interconnected tubular and cisternal structures located at the convex side of the Golgi apparatus, which abuts the endoplasmic reticulum. (Gene Ontology, GO_0005801)

Set type: cellular component
Association: protein-cellular component associations by integrating evidence from manual literature curation
Measurement: association by literature curation

Genes (42):
ERGIC2, TMED1, HOOK3, SCFD1, COPZ2, SLC39A7, FKTN, SCYL1, GOLGA5, TMED2, GOLGA2, SLC35H1, DDHD2, RAB30, B3GAT3, BCL9, YIPF3, TMED5, MPPE1, RETREG1, GOLIM4, TMED10, COG3, TRIP11, YIPF6,
PHTF1, GOSR1, UBXN2A, MAP6D1, SEC23IP, KDELR1, TRAPPC1, TRAPPC5, TRAPPC4, TRAPPC3, MAN2A1, LIMK2, BET1, CCN2, GBF1, KDELR2, GOLGB1
